Organism: Mus musculus
Source: Gene Ontology annotations
Aspect: molecular function
Evidence codes: IBA biological aspect of ancestor; IDA direct assay; IEA electronic annotation; ISO sequence orthology

Genes annotated directly (3):
- Slc18a1 (solute carrier family 18 (vesicular monoamine), member 1): enables, IBA; ISO
- Slc18a2 (solute carrier family 18 (vesicular monoamine), member 2): enables, IBA
- Slc6a4 (solute carrier family 6 (neurotransmitter transporter, serotonin), member 4): enables, IDA PMID:9037532; IEA; IBA; ISO

GO term: serotonin:sodium:chloride symporter activity
Enables the transfer of a solute or solutes from one side of a membrane to the other according to the reaction: serotonin(out) + Na+(out) + Cl-(out) = serotonin(in) + Na+(in)+ Cl-(in).
Identifier: GO:0005335
Synonyms: serotonin transmembrane transporter activity; sodium/serotonin symporter activity
Parent terms: is a monoamine transmembrane transporter activity; is a sodium:chloride symporter activity
